Phenotype: Pseudoglioma
Organism: Homo sapiens
Source: Human Phenotype Ontology gene annotations
A circumscribed whitish-yellow mass in the posterior chamber associated with retinal folds and sometimes retinal detachment and is said to resemble a retinal glioma.
Identifier: HP:6000262
Parent terms: is a Abnormal vitreous humor morphology

Genes with this phenotype in their diseases (1):
- LRP5 (LDL receptor related protein 5): osteoporosis-pseudoglioma syndrome (OMIM:259770, 4/4)
